# decreased eosinophil cell number

Organism: Rattus norvegicus
Source: Rat Genome Database, Mammalian Phenotype annotations

fewer than normal eosinophil numbers

Genes whose perturbation gives this phenotype (3):
- Fh (fumarate hydratase): PMID:27556703
- Dpp4 (dipeptidylpeptidase 4): PMID:19327106
- Lrrk2 (leucine-rich repeat kinase 2): PMID:23799078

Identifier: MP:0005012
Synonyms: decreased eosinophil count; decreased eosinophil number; reduced eosinophil cell number
Parent terms: is a decreased granulocyte number; is a abnormal eosinophil cell number
